# Abnormality of coagulation

Organism: Homo sapiens
Source: Enrichr library DisGeNET
Set type: genes associated with a disease
Resource: https://www.disgenet.org

Genes (38):
A2ML1, ACD, ALG2, B4GALT1, BRAF, CTC1, CYP7B1, DKC1, DOLK, FAH, GGCX, HSD3B7, KAT6B, KRAS, LYST, LZTR1, NHP2, NOP10, NRAS, ORAI1, PARN, PTPN11, RAF1, RASA2, RBM8A,
RFT1, RIT1, RRAS, RTEL1, SOS1, SOS2, STIM1, TEK, TERC, TERT, TINF2, USB1, WRAP53
